GO term: positive regulation of inflammatory response
Species: Gallus gallus
Database: Gene Ontology annotations
Description: Any process that activates or increases the frequency, rate or extent of the inflammatory response.
Identifier: GO:0050729
Synonyms: up regulation of inflammatory response; up-regulation of inflammatory response; upregulation of inflammatory response
Parent terms: is a positive regulation of defense response; is a positive regulation of response to external stimulus; is a regulation of inflammatory response
Regulates: positively regulates inflammatory response
Child terms with annotated genes: positive regulation of acute inflammatory response (3); positive regulation of inflammatory response to antigenic stimulus (3); positive regulation of pyroptotic inflammatory response (4); positive regulation of neuroinflammatory response (4); positive regulation of histamine secretion by mast cell (1)
Aspect: biological process
Evidence codes: IBA biological aspect of ancestor; IEA electronic annotation; ISS sequence or structural similarity; TAS traceable author statement

Genes annotated directly (4):
- SETD4 (SET domain containing 4): involved in, IBA; IEA
- CD47 (CD47 molecule): involved in, IEA; IBA
- IL18 (interleukin 18): involved in, ISS
- IL8L2 (interleukin 8 like 2): involved in, TAS PMID:16430960

Genes annotated directly: involved in, IEA (28):
- A0A8V0XYT6
- ABCC1 (ATP binding cassette subfamily C member 1)
- AGT (angiotensinogen)
- APP (amyloid beta precursor protein)
- CAMK2N1 (calcium/calmodulin dependent protein kinase II inhibitor 1)
- CEBPA (CCAAT/enhancer binding protein alpha)
- CEBPB (CCAAT/enhancer binding protein beta)
- CLOCK (clock circadian regulator)
- ETS1 (v-ets avian erythroblastosis virus E26 oncogene homolog 1)
- GNA14 (G protein subunit alpha 14)
- HYAL2 (hyaluronidase 2)
- IL17RA (interleukin 17 receptor A)
- IL33R (interleukin 33 receptor)
- INFG (interferon gamma)
- LPL (lipoprotein lipase)
- MAP3K8 (mitogen-activated protein kinase kinase kinase 8)
- MAPK13 (mitogen-activated protein kinase 13)
- NAPEPLD (N-acyl phosphatidylethanolamine phospholipase D)
- NFKBIZ (NFKB inhibitor zeta)
- NINJ1 (ninjurin 1)
- PDCD4 (programmed cell death 4)
- STAT3 (signal transducer and activator of transcription 3)
- TLR3 (toll like receptor 3)
- TLR4 (toll like receptor 4)
- TRADD (TNFRSF1A associated via death domain)
- TRPV4 (transient receptor potential cation channel subfamily V member 4)
- TTC1 (tetratricopeptide repeat domain 1)
- WISP1 (WNT1 inducible signaling pathway protein 1)

Further genes annotated to more specific terms (14):
TNFRSF11A, SNX4, PARK7, TRAF1, TREM2, TRAF2, ZDHHC5, TNFSF11, CD81, ZDHHC9, CHST4, STAP1, TTBK1, MAPK3
